GO term: hepatocyte growth factor receptor binding
Species: Xenopus tropicalis
Database: Gene Ontology annotations
Description: Binding to an hepatocyte growth factor receptor.
Identifier: GO:0005171
Synonyms: HGF receptor binding
Parent terms: is a growth factor receptor binding
Aspect: molecular function
Evidence codes: IBA biological aspect of ancestor

Genes annotated directly (1):
- esm1 (endothelial cell-specific molecule 1): enables, IBA
